Epidermolysis Bullosa Simplex
Homo sapiens, DisGeNET, curated associations

UMLS: C0079298
Class: Disease or Syndrome

Associated genes (5):
- KRT5 (keratin 5): score 0.90; CTD, GENOMICS_ENGLAND; 0 papers
- KRT14 (keratin 14): score 0.70; CTD; 0 papers
- EXPH5 (exophilin 5): score 0.33; GENOMICS_ENGLAND; 2 papers
- DST (dystonin): score 0.32; GENOMICS_ENGLAND; 2 papers
- ITGB4 (integrin subunit beta 4): score 0.30; CTD; 0 papers
